GO term: mitochondrial processing peptidase complex
Species: Bos taurus
Database: Gene Ontology annotations
Description: A protein complex consisting of a regulatory subunit (alpha-MPP) and a catalytic subunit (beta-MPP) that catalyzes the release of N-terminal targeting peptides from precursor proteins imported into the mitochondrion.
Identifier: GO:0017087
Parent terms: is a mitochondrial protein-containing complex; is a endopeptidase complex; part of mitochondrial matrix
Aspect: cellular component
Evidence codes: IBA biological aspect of ancestor

Genes annotated directly (3):
- PMPCA (peptidase, mitochondrial processing subunit alpha): part of, IBA
- PMPCB (peptidase, mitochondrial processing subunit beta): part of, IBA
- UQCRC1 (ubiquinol-cytochrome c reductase core protein 1): part of, IBA
